# DNTTIP1 (deoxynucleotidyltransferase terminal interacting protein 1)

Organism: Homo sapiens
Source: ChEA3 tissue library, pancreas
Content: genes co-expressed with the factor in samples of this tissue

Co-expressed genes (300):
ERCC1, MCIDAS, MRPL4, TUFM, EMP3, NOB1, PLBD1, MAP2K2, TMEM120A, ZP3, PMPCA, NPAS1, COL6A4P1, MVB12A, MYC, RP11-573D15.1, SMAGP, DBNDD2, NT5E, POLD2, CALB2, IGFBP6, RRP1, COLGALT1, ERFE,
EPHX4, IL27RA, CDC25B, FAM86JP, DNAAF5, PLIN3, MOK, PRDM8, MRPL38, SH3TC2, ADISSP, SIGMAR1, PEX11G, WDR18, RUVBL2, AHCY, MRPS2, SNAPC2, THAP4, KRT8P14, ALDH4A1, UBQLN4P1, ENTREP3, KIF22, RFC2,
ACOT7, CBY2, EREG, SHMT1, MCM7, SNRPB, TOP1MT, PPM1G, NSUN5, TUBG1, LAS1L, CHEK2, KRT8P33, APEX2, HDGF, SHC1, MLF2, YDJC, ADRM1, ZMYND19, RBM42, HSD3B7, SLX9, RP11-864G5.1, ASMTL,
HOXB9, RACK1, RP11-312J18.5, CDT1, EPOP, CCNO, RP11-101E3.5, FTSJ1, ICAM5, SIX1, HTR6, SPRY4, GSS, DDX27, TRIP6, TFAP2A, TMCO6, FAM86EP, PPIAP19, OTX1, NEMP2, CGREF1, GABRD, AC004967.7, TMEM221,
UTP4, NCAPD2, PPP1CA, BABAM1, CARM1, FAM53A, CYB5B, PHF19, GART, COPS6, RANP1, TRAP1, SNX8, YARS2, RUMY3, UHRF1, BCAR3, PFAS, GNL3LP1, ATIC, IDH3B, PYGB, BCL2L12, OSR1, NUF2,
ORAI1, POLR2E, RFWD3, TP53, EFTUD2, PLOD3, UBAC1, GPKOW, STX10, SPDYE12, FDXR, GS1-393G12.13, NUP93, RFXANK, OR7E38P, AC012512.1, FASTKD4, ERCC2, TOMM40, ZNF280A, CAMK1, WDR4, SEMA3A, CPSF4, ALG3,
TCOF1, FAHD2B, SMURF2, CLPP, TYSND1, NAA10, GRK6, RPL35P5, CTF1, SNRPA, TSPO, IL9RP3, CAD, ACD, MRM1, SPTLC1P1, ADARB1, RAET1K, HNRNPA1P10, MRPL2, NMT2, EEFSEC, TEAD4, CCDC166, GAPDHP14,
PRMT1, DUSP7, RCC1L, EIF4EBP1, GPRC5A, TWF2, MCM6, MAF1, EIF6, KRT8P3, LBX2, PMS2P10, ACOT8, LMNB2, EXOSC5, WFDC13, ITPA, ACY1, QPCTL, CMTM7, FOXRED1, BTN2A3P, POLR2H, HPCAL1, CASTOR1,
RPL12P42, FANCA, CDCA7, HOXB8, TROAP, SIX4, DHFR, CDC25C, CTU2, ABHD14B, C19orf33, C11orf68, DUS2, GINS4, RPL8, MACROD1, LRRC8E, PARP3, HDHD5, UBE2C, PPAN, TPRA1, ABC13-48559800H2.1, PRELID1, MCCC2,
WARS1, HEXIM2, CCDC22, ZC3H18, CAPRIN2, IGF2BP3, IRX5, MTX1, RPL12P17, NOP2, ADGRE5, C9orf40, AC018641.7, UCK2, ALG1L13P, GPAT3, BAK1, SMARCD2, FAM86C2P, ARMC6, MEPCE, BCAN, ZNF217, CTA-313A17.3, PPP1R14B,
RPL10AP6, TACO1, PKN3, TLCD1, KIF2C, HRH1, CTU1, GALK1, CORO1B, TSPAN4, NOC4L, KRT8P12, CCDC68, RP11-423H2.1, P2RX5, BCKDK, C1orf226, SLC25A41, CAPG, MYBL2, PHB2, PRR11, SSR4P1, ASPM, WFDC3,
PSPC1P1, MTX1LP, CHAF1A, DAMA-236L13.20, ATP5MF-PTCD1, TMEM161A, OSBPL3, CTNNBL1, ERAL1, GTPBP6, ADAM11, HROB, RALY, FOXD2, TPD52L2, ALDH7A1, EHD1, CCDC71L, CIT, CTB-52I2.4, THOC3, RAD51AP1, RAP2B, UBE2E3, NDE1
